ZNF607 (zinc finger protein 607)
Homo sapiens, ChEA3 tissue library, prostate

Content: genes co-expressed with the factor in samples of this tissue

Co-expressed genes (300):
ZNF420, ZNF569, ZNF24, ZBTB14, MIER3, MMUT, ZNF92, EIF4B, ZFP1, ZNF582, OSBPL8, ZBTB6, ZNF138, ZNF146, UBE2K, ZNF510, POT1, DCAF12, ATP6V1A, ZNF229, RPRD1A, SLC30A9, ZNF260, SNX4, RPL6,
RAD17, GTF2A1, DHX40, DCLRE1A, CUL5, CCNG1, RHOT1, STRBP, BBS10, CAPRIN1, TXNRD3, TRUB1, ZBTB41, FRG1JP, LMBRD2, KBTBD7, PMS2, CAND1, ZNF664, GET1, CARNMT1, CAAP1, TSLIG3B, ZNF658B, HDHD2,
ZNF883, GPAM, SELENOI, CNOT7, RPAP3, FBXO28, SLAIN1, EID1, AC084219.2, FANCF, ZNF45, TWF1, UHMK1, RPL4, ARPP19, NAP1L1, SLC27A2, COPS2, ATXN7L3B, ALG10, ELL3, KBTBD3, PMPCB, NACA, GLE1,
AGGF1, THNSL1, UNC119B, CDKN1B, ZNF730, HNRNPK, SMARCE1, ELMOD2, GFM2, RMND5A, ST13, RPL26, NLN, HSPA14, CCDC117, CCNT1, IPO8, PRPSAP2, RTN3, BLTP2, ZNF770, ZNF107, TOM1L1, KDM1B, GCHFR,
EAF1, FRG1BP, ELAPOR2, CAT, MTFR1, GFM1, ZNF112, RAD23B, CCT2, DHX9, INTS14, HACD3, SEPTIN3, DNAJA2, ARL6IP1, EIF2AK1, NUP133, UBE3C, UBE2G1, HSDL2, ATP5MF-PTCD1, MRPL45, CTD-2331H12.8, NUDT21, AIFM1,
KLHL11, GUF1, ZNF256, HBS1L, AGK, UBQLN1, ZNF595, RPL23, GDI2, CDK5R1, IREB2, KLHL28, CCT8, C5orf22, CHP1, RMI1, YWHAE, KRAS, BBS7, CS, HCN2, LYPD8, JADE3, ZFP37, RGS9BP,
SEPHS1, ZNF625-ZNF20, CPSF2, ACAT1, RRN3, ZNF443, NDUFV2, AP1AR, CMTM4, TIGD3, CSTF3, NT5DC1, CDC123, TRIM23, MACIR, MED1, MATCAP2, PRDX3, AGTPBP1, ZDHHC20, PRKAA1, CNOT6, RRM2B, THAP5, SESN3,
FIG4, ERI2, CSNK1G3, DIRAS1, OXCT1, PFKM, NECAP1, CYP51A1, SUCLG2, CTD-2561J22.2, UBA3, HTR2C, AFG3L2, CDK8, FAM218A, HIBADH, MICU1, IMPACT, SET, RAB11A, RBM12, GTPBP10, DDX6, URI1, TRMT1L,
WDR88, RPL17, RPL19, LARP4, ZSCAN16, FAM114A2, EXOC5, ATP5F1B, GSR, ZNF627, TMBIM6, KLHL12, ZBTB33, XPO7, FECH, TMEM135, TYW1, PIK3R4, BCL2L13, RCN2, PYM1, AASDHPPT, PAPSS1, ZKSCAN2, GALNT1,
PACSIN1, MLLT10P1, TTLL1, ASB7, MCCC1, GNPDA2, PPP6C, PPP2R5C, HMGN1, HSDL1, KLHL9, API5, ZNF287, AAGAB, SLC25A1P5, CRNKL1, PGM2, PDHX, IFT70A, ATL3, SLC25A15, RP11-111K18.1, ETFA, RANBP6, PIGN,
ATMIN, GALNT11, POLR3B, GRSF1, MFAP3, DCUN1D1, FBXO45, RPL27, TCAIM, RP11-27I1.4, MAGEA6, BLTP3B, RAB19, RPS2, MRPS30, TBK1, IARS2, ELP3, ANKRD27, THAP9, HNRNPL, POLDIP2, DBR1, ZDHHC23, BAG4,
TBCE, PEX12, C21orf91, TBC1D14, ZNF232, C3orf38, ECH1, FAM199X, GALK2, CLNS1A, APEX1, THUMPD3, TOMM20, CCDC126, FOLH1, RIMOC1, TUBBP5, MAGEA3, RCC1L, YWHAG, SP4, CEP70, KIAA1586, PCCB, GHITM
